Organism: Xenopus tropicalis
Source: Gene Ontology annotations
Aspect: molecular function
Evidence codes: IBA biological aspect of ancestor; IEA electronic annotation; ISS sequence or structural similarity

Genes annotated directly (3):
- letm1 (leucine zipper-EF-hand containing transmembrane protein 1): enables, ISS; IEA; IBA
- LOC100127794: enables, IBA
- XB5937757 (uncharacterized XB5937757): enables, IEA; IBA

GO term: calcium:proton antiporter activity
Enables the transfer of a solute or solutes from one side of a membrane to the other according to the reaction: Ca2+(in) + H+(out) = Ca2+(out) + H+(in).
Identifier: GO:0015369
Synonyms: calcium:hydrogen antiporter activity
Parent terms: is a calcium:monoatomic cation antiporter activity; is a metal cation:proton antiporter activity
